Organism: Mus musculus
Source: miEAA, GO Annotations indirect mature

microRNAs (3):
- mmu-miR-19b-3p
- mmu-miR-124-3p
- mmu-miR-29a-3p

microRNA set: growth cone leading edge (GO:0061850)
